Organism: Homo sapiens
Source: miEAA, miRWalk GO mature

microRNAs (62):
hsa-let-7a-5p hsa-let-7b-5p hsa-let-7c-5p hsa-let-7e-5p hsa-miR-1-3p hsa-miR-100-5p hsa-miR-101-3p hsa-miR-10a-5p hsa-miR-10b-5p hsa-miR-1225-3p hsa-miR-124-3p hsa-miR-128-3p hsa-miR-1301-3p hsa-miR-132-3p hsa-miR-137-3p hsa-miR-143-3p hsa-miR-146b-5p hsa-miR-149-5p hsa-miR-15a-5p hsa-miR-15b-5p hsa-miR-16-5p hsa-miR-17-5p hsa-miR-181a-5p hsa-miR-186-5p hsa-miR-18a-3p
hsa-miR-1908-5p hsa-miR-192-5p hsa-miR-193b-3p hsa-miR-196a-5p hsa-miR-196b-5p hsa-miR-222-3p hsa-miR-23b-3p hsa-miR-26a-5p hsa-miR-26b-5p hsa-miR-28-3p hsa-miR-296-3p hsa-miR-29a-3p hsa-miR-320a-3p hsa-miR-320c hsa-miR-324-5p hsa-miR-335-5p hsa-miR-361-5p hsa-miR-375-3p hsa-miR-378a-5p hsa-miR-383-5p hsa-miR-3934-5p hsa-miR-423-5p hsa-miR-484 hsa-miR-550a-5p hsa-miR-615-3p
hsa-miR-652-3p hsa-miR-7-5p hsa-miR-708-5p hsa-miR-744-5p hsa-miR-760 hsa-miR-766-3p hsa-miR-9-5p hsa-miR-92a-3p hsa-miR-92b-3p hsa-miR-98-5p hsa-miR-99a-5p hsa-miR-99b-3p

microRNA set: GO0004601 peroxidase activity
